# kinesin binding

Organism: Danio rerio
Source: Gene Ontology annotations
Aspect: molecular function
Evidence codes: IBA biological aspect of ancestor; IEA electronic annotation

Interacting selectively and non-covalently and stoichiometrically with kinesin, a member of a superfamily of microtubule-based motor proteins that perform force-generating tasks such as organelle transport and chromosome segregation.

Genes annotated directly (4):
- tor1 (torsin family 1): enables, IBA
- kifap3b (kinesin-associated protein 3b): enables, IEA
- ktn1 (kinectin 1): enables, IEA
- si:dkey-17m8.1 (si:dkey-17m8.1): enables, IBA

Identifier: GO:0019894
Parent terms: is a cytoskeletal protein binding
